Gene list: Human papillomavirus type 86 putative transforming protein E7 (gene: E7)
Species: Homo sapiens
Database: Enrichr library Virus-Host PPI P-HIPSTer 2020
Set type: human proteins that interact, or are predicted to interact, with a virus or viral protein
Resource: http://phipster.org/

Genes (11):
- FN1 (fibronectin 1)
- SRC (SRC proto-oncogene, non-receptor tyrosine kinase)
- VARS1 (valyl-tRNA synthetase 1)
- ARHGEF4 (Rho guanine nucleotide exchange factor 4)
- GRB2 (growth factor receptor bound protein 2)
- RBL1 (RB transcriptional corepressor like 1)
- RB1 (RB transcriptional corepressor 1)
- BAG3 (BAG cochaperone 3)
- STAT1 (signal transducer and activator of transcription 1)
- STAT3 (signal transducer and activator of transcription 3)
- RBL2 (RB transcriptional corepressor like 2)
